# arylamine N-acetyltransferase activity

Organism: Sus scrofa
Source: Gene Ontology annotations
Aspect: molecular function
Evidence codes: IBA biological aspect of ancestor; IEA electronic annotation

Catalysis of the reaction: acetyl-CoA + an arylamine = CoA + an N-acetylarylamine.

Genes annotated directly (2):
- LOC100511540 (arylamine N-acetyltransferase 1): enables, IEA; IBA
- A0A480RQR3: enables, IEA; IBA

Identifier: GO:0004060
Parent terms: is a N-acetyltransferase activity
